Organism: Homo sapiens
Source: miEAA, NPInter mature

microRNAs (16):
hsa-miR-27a-3p, hsa-miR-33b-3p, hsa-miR-135b-3p, hsa-miR-1246, hsa-miR-770-5p, hsa-miR-924, hsa-miR-519e-3p, hsa-miR-27b-3p, hsa-miR-640, hsa-miR-4253, hsa-miR-520h, hsa-miR-135a-5p, hsa-miR-4299, hsa-miR-515-3p, hsa-miR-421, hsa-miR-548t-5p

microRNA set: SRR
